Cell type: Cancer cell, Peripheral blood, Ovarian Cancer
Species: Homo sapiens
Database: CellMarker 2.0
Cell Ontology: CL:0001064
Papers: Estimation of immune cell content in tumour tissue using single-cell RNA-seq data. Nature communications 2017 (PMID 29230012)
Tissue: Peripheral blood
Condition: Ovarian Cancer

Marker genes (3):
- EPCAM (epithelial cell adhesion molecule): single-cell sequencing (PMID 29230012)
- MCAM (melanoma cell adhesion molecule): single-cell sequencing (PMID 29230012)
- WFDC2 (WAP four-disulfide core domain 2): single-cell sequencing (PMID 29230012)
